Organism: Homo sapiens
Source: miEAA, NPInter mature

microRNAs (1):
- hsa-miR-186-3p

microRNA set: RP11-815J21.2
